Organism: Gallus gallus
Source: Gene Ontology annotations
Aspect: biological process
Evidence codes: IBA biological aspect of ancestor; IEA electronic annotation

Genes annotated directly: involved in, IBA; IEA (5):
- LY96 (lymphocyte antigen 96)
- CD14 (CD14 molecule)
- SHPK (sedoheptulokinase)
- TNIP2 (TNFAIP3 interacting protein 2)
- TNIP3 (TNFAIP3 interacting protein 3)

Genes annotated directly: involved in, IEA (31):
VIM, CDC73, STAP1, CD180, ZC3H12A, SBNO2, NFKB1, ADAM9, CD200, PDCD4, CASP7, GFI1, HMGB2, IL10, ABCA1, PCASP1, CTR9, ARID5A, NR1H3, RARA, TNFAIP3, CHMP5, PPM1E, NR1D1, PAF1,
AKAP8, ANKRD1, NFKBIZ, DAB2IP, CACTIN, TLR4

Genes annotated directly: involved in, IBA (10):
- CXCL13L3 (C-X-C motif chemokine ligand 13-like 3)
- CXCL13 (C-X-C motif chemokine ligand 13)
- IL8L2 (interleukin 8 like 2)
- IL8L1 (interleukin 8-like 1)
- RELA (RELA proto-oncogene, NF-kB subunit)
- TNIP1 (TNFAIP3 interacting protein 1)
- IL18 (interleukin 18)
- IL1B (interleukin 1, beta)
- A0A8V0X7S8
- NFKBIB (NFKB inhibitor beta)

Further genes annotated to more specific terms (8):
- LOC419276 (bactericidal permeability-increasing protein-like)
- ACOD1L (aconitate decarboxylase 1-like)
- JAK2 (Janus kinase 2)
- TRAF6 (TNF receptor associated factor 6)
- ACOD1 (aconitate decarboxylase 1)
- IRAK2 (interleukin 1 receptor associated kinase 2)
- SCARB1 (scavenger receptor class B member 1)
- PTAFR (platelet activating factor receptor)

GO term: cellular response to lipopolysaccharide
Any process that results in a change in state or activity of a cell (in terms of movement, secretion, enzyme production, gene expression, etc.) as a result of a lipopolysaccharide stimulus; lipopolysaccharide is a major component of the cell wall of gram-negative bacteria.
Identifier: GO:0071222
Synonyms: cellular response to LPS
Parent terms: is a response to lipopolysaccharide; is a cellular response to molecule of bacterial origin; is a cellular response to lipid; is a cellular response to oxygen-containing compound
Child terms with annotated genes: lipopolysaccharide-mediated signaling pathway (9); tolerance induction to lipopolysaccharide (3)
